Organism: Homo sapiens
Source: Enrichr library Elsevier Pathway Collection
Set type: genes taking part in a curated pathway
Resource: http://www.transgene.ru/disease-pathways/

Genes (16):
MAPK14, MAP2K6, TGFB3, MAPK9, TGFBR1, TGFBR2, MAP2K4, JUN, MAP2K3, TGFB1, MAPK10, MAPK8, DAXX, MAP3K5, TGFB2, FOS

Gene set: TGFBR -> AP-1 Signaling
